hsa-miR-4319
Homo sapiens, Harmonizome dataset TargetScan Predicted Nonconserved microRNA Targets

Link: http://www.targetscan.org/cgi-bin/targetscan/vert_70/targetscan.cgi?mirg=hsa-miR-4319
Set type: microRNA
Association: target gene-microRNA associations predicted using nonconserved miRNA seed sequences
Measurement: association by computational motif search

Genes (352):
SEC61A2, SPATA31D3, PAPOLB, RASGRF2, ZNF792, LYZL6, DLD, TRMT5, FIBP, RNF168, NHERF4, IBA57, ADPRH, DIP2A, SLC6A15, MRAP, GEMIN2, FAM169BP, KLHL31, SPATA31D4, ZNF543, SAA4, CCR5, SAA2-SAA4, LRTOMT,
ARHGEF39, KLRC2, AMIGO2, ZNF546, TMEM174, PSMD9, IL31, CXCL13, PRELID2, MTFP1, ANKZF1, ASPH, GARIN2, TXNRD3, BCL2L14, TMEM177, CHRM5, PGGHG, HTATIP2, NLRP1, CD5L, LILRA2, LILRA6, ANKRD35, SCARB2,
SLC37A2, CD69, HCAR3, ANKRD26, WSCD2, GJC3, TACR1, AP5Z1, PHKA1, CCR7, PNPLA1, ANKMY1, LOC391003, SPAG8, NOTCH2, SSX2, NBPF15, PSMB9, RPL28, ZC3H13, MOB3A, SLA2, HCAR2, MS4A3, P2RX7,
ANAPC15, BCKDK, CES3, MRPL11, METTL15, NLRP2, TIPE3, SNX32, FPR3, RBCK1, FAM178B, AGTRAP, NTF4, PRAMEF19, KCNH4, DOK1, KBTBD13, ERBB2, ANO3, PFAS, LINC02872, SFXN2, TMEM63A, CTU1, NBPF14,
TAPBP, SARDH, TMEM50A, INTS15, SETD6, ACCSL, HES2, FAM185A, ARMC7, CKLF, NLRC5, VAX1, MAGOHB, DCPH1, KRT85, ARHGAP40, GJC2, CHRNA10, RTP1, VPS37C, STARD13, DRP2, IKBKG, MAPKAPK2, IL22RA1,
PSMG3, SLC46A2, LIPH, ROBO4, PGC, LEPROT, TTC19, CYP11B2, SELENOV, DRD4, EPHA2, CD300LB, KMO, MED20, FREM1, FRMPD4, CA12, FBXW8, PPIL2, MS4A6A, MYL9, NBPF11, SIRT2, FOXL2NB, BLOC1S3,
KIF24, RAB3D, SLC22A13, SELENON, THAP3, NALF2, RCN3, BATF2, FUT7, ZNF75D, MMP2, DDR1, NUP210, MRPL15, DNAJC19, ZNF80, PTGES2, COX7A2L, TTLL10, KIAA0753, AIRIM, RIN3, CALCOCO2, ABLIM3, CCDC88B,
SPATA33, NDUFA2, TNIP2, LYRM9, FRMD1, POM121C, LIG4, MCTP2, POM121, DRC8, PNPT1, CDC20B, EHD1, TRIM65, UBOX5, ELOB, CASKIN2, NMRK2, PARVG, CYTH2, KLHDC7B, SLC1A5, ACADS, GPR39, TMEM132E-DT,
TRIM9, P2RX6, MTMR6, ULBP1, TCTA, SP5, GTF3C3, C3orf80, VPS35L, ZDHHC8, GPR65, DUOX1, HSH2D, KNCN, PLIN4, FAM131C, SLC26A9, IGFBP3, ACTR10, NBEAL2, ZNF530, ARPIN, CST9, H1-10, ZSCAN22,
PARP11, MAP3K13, ZNF780B, GORASP1, FGB, PTPRB, NT5E, LIMA1, SCN4A, TMEM8B, LINC02908, MLX, CEP164, MDC1, LRRC46, LINC02693, HHAT, SPRTN, RP1, UNKL, ISX, CFAP92, CYFIP2, CARS2, IFNG,
IL2RB, ALDH4A1, P2RY8, C11orf21, DCAF4L1, OR13A1, ACP3, TNFAIP2, C3orf62, ZNF559-ZNF177, SCLY, KCNJ13, BSG, PAGR1, SLC28A2, ZNF70, MMP28, APOBEC4, GUCD1, B4GALNT1, C8orf33, CRCP, METTL21A, SPRR3, MYO15A,
ODAPH, LAMTOR3, PSG4, RAB37, HIVEP2, SECISBP2, GSS, KCTD15, PPP3R2, COX11, NAIF1, HSPB2, SYNDIG1L, AQP6, FIBIN, MUC2, MALL, CSF2RB, NFATC1, SMC2, NOL12, ALG1, UBA52, SIT1, DNAH11,
HHIPL1, MRPS7, SLC39A8, CARD8, SLC28A1, SLC46A1, TMEM79, SP3, B3GNT1, ERMN, SORD, GREB1, SSTR5, EFNA2, SNX22, AKAP6, SLC44A2, ARRB1, MRPL30, THOC6, RFC5, DCTPP1, MTSS2, GPRASP3, NICN1,
FBXL20, MAP3K9, FMO2, KCNA7, SPACA9, IQCJ, TP53, SEC14L1, HERC6, IGHMBP2, CHIT1, ZNF592, BRCC3, FBXO48, MRPL10, CCDC126, SSR2, CDH12, ALG10B, VPS33A, ELK1, BCL2L13, PADI2, TMPRSS11F, SERTM1,
BAIAP2L1, KCNH8
